Disease: epidermolysis bullosa, junctional 6, with pyloric atresia
Species: Homo sapiens
Database: GenCC gene-disease validity submissions
Identifier: MONDO:0859233

Genes (1):
- ITGA6 (integrin subunit alpha 6): limited (autosomal recessive, G2P) PMID:9185503
